Organism: Mus musculus
Source: CellMarker 2.0
Tissue: Peripheral blood
Condition: Renal Cell Carcinoma

Marker genes (2):
- IL-7R: experiment (PMID 35118195)
- Klf6 (Kruppel-like transcription factor 6): experiment (PMID 35118195)

Cell type: Memory T cell, Peripheral blood, Renal Cell Carcinoma
Cell Ontology: CL:0000813
Papers: Anti-CAIX BBζ CAR4/8 T cells exhibit superior efficacy in a ccRCC mouse model. Molecular therapy oncolytics 2022 (PMID 35118195)
